Organism: Caenorhabditis elegans
Source: Gene Ontology annotations
Aspect: molecular function
Evidence codes: IBA biological aspect of ancestor; IDA direct assay; IEA electronic annotation

Genes annotated directly (1):
- mett-10 (U6 small nuclear RNA (adenine-(43)-N(6))-methyltransferase): enables, IDA (negatively regulates mRNA splicing, via spliceosome; has input WB:CE03957) PMID:33930289; IEA; IBA

GO term: mRNA m(6)A methyltransferase activity
Catalysis of the reaction: an adenosine in mRNA + S-adenosyl-L-methionine = an N(6)-methyladenosine in mRNA + H+ + S-adenosyl-L-homocysteine. This activity is the methylation of adenines in mRNA with the consensus sequence RRACH, where R is a purine, and H is C, A, or U.
Identifier: GO:0001734
Synonyms: mRNA (N6-adenosine)-methyltransferase activity
Parent terms: is a mRNA methyltransferase activity
